GO term: methylcrotonoyl-CoA carboxylase complex
Species: Drosophila melanogaster
Database: Gene Ontology annotations
Description: A protein complex capable of methylcrotonoyl-CoA carboxylase activity. In mammals, it is a mitochondrial complex comprising a dodecamer of 6 alpha and 6 beta subunits: MCCC-alpha has a covalently bound biotin essential for the ATP-dependent carboxylation; MCCC-beta possesses carboxyltransferase activity which presumably is essential for binding to 3-methylcrotonyl-CoA.
Identifier: GO:1905202
Parent terms: is a catalytic complex
Aspect: cellular component
Evidence codes: IBA biological aspect of ancestor; ISS sequence or structural similarity

Genes annotated directly (2):
- Mccc2 (Methylcrotonoyl-CoA carboxylase 2): part of, ISS; IBA
- Mccc1 (Methylcrotonoyl-CoA carboxylase 1): part of, ISS
